GAD Gene-Disease Associations
Organism: Homo sapiens
Source: Harmonizome
Gene-disease associations curated from genetic association studies

## drug-induced liver injury; liver diseases
disease cluster belonging to disease group unknown (Genetic Association Database)
Genes: CYP2E1, GSTA1, GSTM1, GSTP1, GSTT1, MTHFR

## diabetes mellitus type ii; diabetes mellitus, insulin-dependent; diabetes mellitus, type 1; diabetes mellitus, type 2; disease susceptibility; polyendocrinopathies, autoimmune
disease cluster belonging to disease group unknown (Genetic Association Database)
Genes: INS

## recurrence; thromboembolism
disease cluster belonging to disease group cardiovascular (Genetic Association Database)
Genes: F2, F5

## coagulation protein disorders; thrombophilia; venous thrombosis
disease cluster belonging to disease group unknown (Genetic Association Database)
Genes: F2, F5

## left-right axis malformations
Genes: ACVR2B

## alzheimer disease; dementia; neurodegenerative diseases; parkinson disease
disease cluster belonging to disease group neurological (Genetic Association Database)
Genes: NAT2

## autosomal-dominant retinitis pigmentosa
disease cluster belonging to disease group vision (Genetic Association Database)
Genes: RHO

## blood flow
disease cluster belonging to disease group cardiovascular (Genetic Association Database)
Genes: NOS3

## cleft palate; hypothyroidism
disease cluster belonging to disease group developmental (Genetic Association Database)
Genes: TTF2, TTR

## body mass; cholesterol; diabetes, type 2; blood pressure
disease cluster belonging to disease group metabolic (Genetic Association Database)
Genes: ADRB3

## drug hypersensitivity; hiv infections
disease cluster belonging to disease group infection (Genetic Association Database)
Genes: HLA-B, HLA-C, HLA-DQB1, HLA-DRB1

## lipids; atherosclerosis, generalized
disease cluster belonging to disease group metabolic (Genetic Association Database)
Genes: LPL

## diabetes mellitus; hyperlipidemias; hypertension
disease cluster belonging to disease group metabolic (Genetic Association Database)
Genes: PLAGL1

## amyotrophic lateral sclerosis; dementia; parkinsonian disorders
disease cluster belonging to disease group neurological (Genetic Association Database)
Genes: MAPT

## arrhythmias, cardiac; brugada syndrome; cardiomyopathies; channelopathies; death, sudden, cardiac; sudden cardiac death
disease cluster belonging to disease group cardiovascular (Genetic Association Database)
Genes: KCNE1, KCNE2, KCNH2, KCNQ1, SCN5A

## cystitis, interstitial; interstitial cystitis
disease cluster belonging to disease group unknown (Genetic Association Database)
Genes: ADRB2

## congenital heart defects
OMIM mapping confirmed by DO. [SN]. (Human Disease Ontology, DOID_1682)
Genes: TBX1

## vasculitis, antineutrophil cytoplasmic; antibodies-associated small vessel
disease cluster belonging to disease group cardiovascular (Genetic Association Database)
Genes: MPO

## lcat deficiency
disease cluster belonging to disease group other (Genetic Association Database)
Genes: LCAT

## breast carcinomas
disease cluster belonging to disease group cancer (Genetic Association Database)
Genes: CDH1

## drug-induced long-qt syndrome
disease cluster belonging to disease group other (Genetic Association Database)
Genes: SCN5A

## chronic kidney insufficiency; hypertension, renal; nephrosclerosis; renal hypertension; renal insufficiency, chronic
disease cluster belonging to disease group unknown (Genetic Association Database)
Genes: ADRB2

## deafness; diabetes complications; diabetes mellitus; intestinal pseudo-obstruction; pancreatitis; recurrence
disease cluster belonging to disease group other (Genetic Association Database)
Genes: MT-TL1, TYMP

## varicose ulcer; venous thrombosis
disease cluster belonging to disease group cardiovascular (Genetic Association Database)
Genes: F2

## juvenile arthritis; measles
disease cluster belonging to disease group immune (Genetic Association Database)
Genes: HLA-DPA1, HLA-DPB1

## arterial wall changes
disease cluster belonging to disease group cardiovascular (Genetic Association Database)
Genes: GNB3

## cystic fibrosis; chronic bronchopulmonary diseases; chronic obstructive pulmonary disease/copd
disease cluster belonging to disease group other (Genetic Association Database)
Genes: CFTR

## diarrhea; leukopenia
disease cluster belonging to disease group unknown (Genetic Association Database)
Genes: UGT1A8, UGT1A9, UGT2B7

## pancreatic diseases
Genes: EPHX1

## cardiovascular diseases; hypertension; obesity
disease cluster belonging to disease group cardiovascular (Genetic Association Database)
Genes: ADRB3, APOA1

